Organism: Homo sapiens
Source: Harmonizome dataset CTD Gene-Chemical Interactions
Set type: chemical
Association: gene-chemical associations by manual literature curation
Measurement: association by literature curation

Genes (61):
MAPK3, CFLAR, NOTCH1, VEGFA, NFKBIB, IL1B, HSD11B2, FASN, HMOX1, XIAP, RPS6KB1, GPAT3, CASP3, NOS2, PPARG, CYP1B1, AKT1, NFKB1, CYP1A1, RELA, ALOX12, BAX, CFTR, UGT2B15, CYP3A4,
GSK3B, CASP8, CCNA2, BCL2, CYCS, CEBPA, NFKBIA, RB1, MAPK8, LPIN1, ABCC1, PRKCA, CYP1A2, GLI1, MMP9, MTOR, CCNE1, TP53, MMP2, MAPK1, AFP, PTGS2, NAT1, TNF, INS,
APP, CCND1, TGFB1, PLAU, PKM, SREBF1, AHR, CYP2C9, FABP4, CDK4, DGAT1

Gene set: baicalein
A trihydroxyflavone with the hydroxy groups at positions C-5, -6 and -7. (Chemical Entities of Biological Interest Ontology, CHEBI_2979)
Link: http://ctdbase.org/detail.go?type=chem&acc=C006680
